Organism: Homo sapiens
Source: Gene Ontology annotations
Aspect: biological process
Evidence codes: ISS sequence or structural similarity

Genes annotated directly (1):
- D2HGDH (D-2-hydroxyglutarate dehydrogenase): involved in, ISS PMID:15070399

GO term: tartrate metabolic process
The chemical reactions and pathways involving tartrate.
Identifier: GO:1901275
Synonyms: tartrate metabolism
Parent terms: is a carbohydrate metabolic process; is a dicarboxylic acid metabolic process
